Organism: Mus musculus
Source: miEAA, GO Annotations indirect mature

microRNAs (1):
- mmu-miR-149-5p

microRNA set: propionyl-CoA carboxylase activity (GO:0004658)
